GO term: L-cysteine transport
Species: Bos taurus
Database: Gene Ontology annotations
Description: The directed movement of L-cysteine into, out of or within a cell, or between cells, by means of some agent such as a transporter or pore.
Identifier: GO:0042883
Parent terms: is a sulfur amino acid transport; is a neutral amino acid transport; is a L-amino acid transport
Child terms with annotated genes: L-cysteine transmembrane transport (2)
Aspect: biological process
Evidence codes: IEA electronic annotation; ISS sequence or structural similarity

Genes annotated directly (1):
- SLC1A1 (solute carrier family 1 member 1): involved in, IEA; ISS

Further genes annotated to more specific terms (1):
- MFSD12 (major facilitator superfamily domain containing 12)
